Organism: Homo sapiens
Source: Rat Genome Database disease ontology annotations
Evidence codes: IAGP association of genotype and phenotype; IEP expression pattern; ISS sequence or structural similarity

Genes annotated directly (12):
- ASXL1 (ASXL transcriptional regulator 1): ISS from MouseDO
- CSF3R (colony stimulating factor 3 receptor): IEP PMID:23897249
- CUX1 (cut like homeobox 1): IAGP from ClinVar PMID:25741868
- DDX41 (DEAD-box helicase 41): IAGP from ClinVar; IAGP from ClinVar PMID:17576681; IAGP from ClinVar PMID:25741868; 1 more | susceptibility, IAGP from OMIM
- ETV6 (ETS variant transcription factor 6): IAGP PMID:12181402
- ITPKB (inositol-trisphosphate 3-kinase B): IAGP from ClinVar PMID:25741868
- JAK2 (Janus kinase 2): ISS from MouseDO
- NF1 (neurofibromin 1): IAGP from ClinVar PMID:10678181
- NOTCH1 (notch receptor 1): IAGP from ClinVar PMID:15472075; IAGP from ClinVar PMID:28492532
- PDGFRB (platelet derived growth factor receptor beta): IAGP PMID:12181402; ISS from MouseDO
- TCF3 (transcription factor 3): IAGP from ClinVar PMID:25741868; IAGP from ClinVar PMID:28492532; IAGP from ClinVar PMID:35101336
- TET2 (tet methylcytosine dioxygenase 2): IAGP PMID:19564637

Further genes annotated to more specific terms (23):
- BCL2L1 (BCL2 like 1)
- CALR (calreticulin)
- CD36 (CD36 molecule (CD36 blood group))
- CD40LG (CD40 ligand)
- ELANE (elastase, neutrophil expressed)
- EPOR (erythropoietin receptor)
- FGF2 (fibroblast growth factor 2)
- GATA1 (GATA binding protein 1)
- GSR (glutathione-disulfide reductase)
- GSTM1 (glutathione S-transferase mu 1)
- HBA1 (hemoglobin subunit alpha 1)
- HBB (hemoglobin subunit beta)
- HFE (homeostatic iron regulator)
- IFNA2 (interferon alpha 2)
- MPL (MPL proto-oncogene, thrombopoietin receptor)
- MYB (MYB proto-oncogene, transcription factor)
- PDGFA (platelet derived growth factor subunit A)
- PDGFB (platelet derived growth factor subunit B)
- SH2B3 (SH2B adaptor protein 3)
- TGFB1 (transforming growth factor beta 1)
- THPO (thrombopoietin)
- VCAM1 (vascular cell adhesion molecule 1)
- VWF (von Willebrand factor)

Disease: myeloproliferative neoplasm
A myeloid neoplasm that is characterized by a group of slow growing blood cancers in which large numbers of abnormal red blood cells, white blood cells, or platelets grow and spread in the bone marrow and the peripheral blood.
Identifier: DOID:2226
Synonyms: chronic myeloproliferative disease; chronic myeloproliferative disorder; CMPD; CMPD, U; Myeloproliferative Neoplasms
Parent terms: is a myeloid neoplasm
Child terms with annotated genes: transient myeloproliferative syndrome (1); myeloproliferative disorder with eosinophilia (1); essential thrombocythemia (16); polycythemia vera (11)
